# BMS-777607

Organism: Homo sapiens
Source: DSigDB
Evidence: PubChem bioassay activity

Targets (1):
- YES1 (YES proto-oncogene 1, Src family tyrosine kinase): Potency 1.94 uM
